Organism: Rattus norvegicus
Source: Gene Ontology annotations
Aspect: biological process
Evidence codes: IBA biological aspect of ancestor; IEA electronic annotation; ISO sequence orthology; ISS sequence or structural similarity

Genes annotated directly (9):
- Adam7 (ADAM metallopeptidase domain 7): involved in, ISS; ISO
- Cldn3 (claudin 3): involved in, ISS; IEA; ISO
- Dact2 (dishevelled-binding antagonist of beta-catenin 2): involved in, IEA; ISO
- Pof1b (POF1B, actin binding protein): involved in, IBA; IEA; ISO
- Rilpl1 (Rab interacting lysosomal protein-like 1): involved in, ISS; ISO
- Rilpl2 (Rab interacting lysosomal protein-like 2): involved in, ISS; IEA; ISO
- Sipa1l3 (signal-induced proliferation-associated 1 like 3): involved in, ISS; IBA; IEA; ISO
- Spint2 (serine peptidase inhibitor, Kunitz type, 2): involved in, IBA
- Vsig1 (V-set and immunoglobulin domain containing 1): acts upstream of or within, ISO | involved in, IEA

Genes annotated directly: involved in, ISO (4):
- Fat1 (FAT atypical cadherin 1)
- Grhl2 (grainyhead-like transcription factor 2)
- Pkhd1 (PKHD1 ciliary IPT domain containing fibrocystin/polyductin)
- Rab25 (RAB25, member RAS oncogene family)

Genes annotated directly: acts upstream of or within, ISO (14):
Ar, Bcl11b, Cdh1, Cgn, Epb41l5, Flnb, Hrh2, Ihh, Jmjd1c, Map3k1, Mir205, Palld, Rac1, Rnase10

Further genes annotated to more specific terms (24):
- Tnmd (tenomodulin)
- Hoxa13 (homeo box A13)
- Plod3 (procollagen-lysine, 2-oxoglutarate 5-dioxygenase 3)
- Stc1 (stanniocalcin 1)
- Id1 (inhibitor of DNA binding 1)
- Clic4 (CLIC family member 4)
- St14 (ST14 transmembrane serine protease matriptase)
- Pard3 (par-3 family cell polarity regulator)
- Luzp1 (leucine zipper protein 1)
- Amotl2 (angiomotin like 2)
- Cnmd (chondromodulin)
- Arhgef26 (Rho guanine nucleotide exchange factor 26)
- Col18a1 (collagen type XVIII alpha 1 chain)
- Met (MET proto-oncogene, receptor tyrosine kinase)
- Ccdc88c (coiled-coil and HOOK domain protein 88C)
- Notch4 (notch receptor 4)
- Magi1 (membrane associated guanylate kinase, WW and PDZ domain containing 1)
- Rock1 (Rho-associated coiled-coil containing protein kinase 1)
- Pecam1 (platelet and endothelial cell adhesion molecule 1)
- Col12a1 (collagen type XII alpha 1 chain)
- Ift88 (intraflagellar transport 88)
- Frmd6 (FERM domain containing 6)
- Cdh5 (cadherin 5)
- Heg1 (heart development protein with EGF-like domains 1)

GO term: epithelial cell morphogenesis
The change in form that occurs when an epithelial cell progresses from its initial formation to its mature state.
Identifier: GO:0003382
Parent terms: is a cell morphogenesis; part of epithelial cell development
Child terms with annotated genes: endothelial cell morphogenesis (18); apical constriction (6); epithelial cell morphogenesis involved in placental branching (3)
